Compound: PD186935
Species: Homo sapiens
Database: Probes & Drugs

Targets (6):
- ADORA3 (adenosine A3 receptor): cellular pActivity 5.47
- ADORA1 (adenosine A1 receptor): biochemical pActivity 5.77
- KDM5B (lysine demethylase 5B): biochemical pActivity 4.29
- KDM4B (lysine demethylase 4B): cellular pActivity 4.92
- KDM4A (lysine demethylase 4A): biochemical pActivity 4.68
- ADORA2A (adenosine A2a receptor): biochemical pActivity 5.06
